microRNA set: positive regulation of epidermal growth factor-activated receptor activity (GO:0045741)
Species: Mus musculus
Database: miEAA, GO Annotations indirect mature

microRNAs (23):
mmu-let-7b-5p, mmu-miR-124-3p, mmu-miR-136-5p, mmu-miR-150-5p, mmu-miR-17-5p, mmu-miR-182-5p, mmu-miR-223-3p, mmu-miR-24-3p, mmu-miR-25-3p, mmu-miR-27a-3p, mmu-miR-297a-5p, mmu-miR-3087-3p, mmu-miR-3110-5p, mmu-miR-324-3p, mmu-miR-338-5p, mmu-miR-339-5p, mmu-miR-340-5p, mmu-miR-3474, mmu-miR-425-5p, mmu-miR-466f-3p, mmu-miR-467f, mmu-miR-5125, mmu-miR-5127
